Gene set: AAK1
Species: Homo sapiens
Database: Harmonizome dataset Pathway Commons Protein-Protein Interactions
Description: AP2 associated kinase 1. Adaptor-related protein complex 2 (AP-2 complexes) functions during receptor-mediated endocytosis to trigger clathrin assembly, interact with membrane-bound receptors, and recruit encodytic accessory factors. This gene encodes a member of the SNF1 subfamily of Ser/Thr protein kinases. The protein interacts with and phosphorylates a subunit of the AP-2 complex, which promotes binding of AP-2 to sorting signals found in membrane-bound receptors and subsequent receptor endocytosis. Its kinase activity is stimulated by clathrin. Alternatively spliced transcript variants have been described, but their biological validity has not been determined. [provided by RefSeq, Jul 2008] (NCBI Entrez Gene Database, 22848)
Link: http://www.ncbi.nlm.nih.gov/gene/22848
Set type: interacting protein
Association: protein-protein associations from low-throughput or high-throughput protein-protein interaction data
Measurement: association by data aggregation

Genes (868):
AAMP, ABCD3, ABL1, ABL2, ACACA, ACAT1, ACOT8, ACOX1, ACOX3, ACTA2, ACTB, ACTBL2, ACTL6A, ACTN4, ACVR1, ACVR1B, ACVR2B, ADAM28, ADCK1, ADK, AFF4, AGL, AGO1, AGO2, AGRN,
AHNAK, AHRR, AHSA1, AIMP1, AIMP2, ALB, ALDH3A2, ALDOA, ALPK3, ALYREF, ANAPC5, ANAPC7, ANK2, ANKFY1, ANKRD28, ANP32A, ANXA1, ANXA2, AP1B1, AP2A1, AP2A2, AP2B1, AP2M1, AP2S1, APOB,
APP, ARAF, ARFGEF2, ARG1, ASAH1, ATAD3B, ATF2, ATG16L1, ATG3, ATG4B, ATG7, ATP13A2, ATP2A2, ATP5F1A, ATP5F1B, ATP5F1C, ATP6V1G2, AURKA, AURKB, AZGP1, AZI2, BCAP31, BCL2L2-PABPN1, BCR, BMP2K,
BMPR1A, BRAF, BRD3, BRD4, BTK, C18orf32, C1QBP, C2CD5, CAD, CALCOCO2, CALR, CAMK1D, CAMK2A, CAMK2B, CAMK2D, CAMK2G, CAMKK2, CANX, CAPRIN1, CAPZB, CARM1, CAT, CAVIN1, CCNH, CCNT1,
CCT2, CCT3, CCT4, CCT6A, CCT7, CDC42BPA, CDC5L, CDH1, CDH3, CDK1, CDK12, CDK13, CDK2, CDK3, CDK5, CDK7, CDK9, CDSN, CHLSN, CHMP2A, CHTOP, CKAP4, CKB, CLK1, CLTC,
CLTCL1, COL8A1, COPA, COPB1, COPB2, COPE, COQ8A, CPSF6, CRK, CSE1L, CSK, CSNK1A1, CSNK1D, CSNK1E, CSNK1G3, CSNK2A1, CSNK2A2, CSNK2B, CSTA, CTNNB1, CTNND1, CTPS1, CTSA, CUL3, DAP3,
DARS1, DAZAP1, DCD, DCK, DCTPP1, DDB1, DDOST, DDR1, DDX1, DDX17, DDX20, DDX21, DDX24, DDX3X, DDX5, DGAT2L7P, DHX15, DHX30, DHX36, DHX9, DLAT, DLST, DNAJA1, DNAJC10, DNAJC13,
DOK1, DOK2, DOK7, DPF2, DSC1, DSG1, DSG4, DSP, DST, DUT, DYNC1H1, DYNC1I2, DYNC1LI1, DYNC1LI2, DYNLL1, DYRK1A, EBNA1BP2, ECPAS, EEA1, EEF1A1, EEF1A2, EEF1B2, EEF1D, EEF1G, EEF2,
EFTUD2, EGFR, EIF2AK1, EIF2AK2, EIF2AK4, EIF3A, EIF3B, EIF3C, EIF3D, EIF3E, EIF3F, EIF3G, EIF3H, EIF3I, EIF3J, EIF3L, EIF4A1, EIF4G1, ELAVL1, ENO1, ENO2, EPHA7, EPHB1, EPHB2, EPHB4,
EPPK1, EPRS1, EPS15, EPS15L1, EWSR1, EXOSC10, EXOSC3, EZR, FAM120A, FASN, FAU, FBXO22, FCHO2, FER, FGFR1, FLG2, FLII, FLNA, FLNB, FRYL, FTO, FTSJ3, FUS, FYN, G3BP1,
G3BP2, GABARAP, GABARAPL2, GAK, GANAB, GAPDH, GAPVD1, GARS1, GCN1, GEMIN4, GEMIN5, GFAP, GFPT1, GM2A, GNL3, GOLGA2, GOLGB1, GPC6, GPI, GPRC5A, GRAMD1A, GRWD1, GSK3A, GSK3B, GSN,
GSTP1, GTF2I, GTF3C3, GTPBP4, GUCY2F, GYS1, H1-1, H1-10, H1-2, H2AC4, H2BC13, H2BC21, H4C6, HACD3, HADHA, HADHB, HCK, HDAC1, HDAC6, HEBP1, HIPK1, HMGB1, HNRNPA0, HNRNPA1, HNRNPA2B1,
HNRNPA3, HNRNPAB, HNRNPC, HNRNPD, HNRNPDL, HNRNPF, HNRNPH1, HNRNPH2, HNRNPH3, HNRNPK, HNRNPL, HNRNPM, HNRNPR, HNRNPU, HNRNPUL1, HNRNPUL2, HRNR, HSD17B10, HSD17B4, HSP90AA1, HSP90AA2P, HSP90AB1, HSP90B1, HSPA1B, HSPA1L,
HSPA4, HSPA4L, HSPA5, HSPA6, HSPA7, HSPA8, HSPA9, HSPB1, HSPD1, HSPE1, HSPH1, HTATSF1, HYOU1, IARS1, IDS, IGF1R, IGF2BP1, IGF2BP3, IKBKE, ILF2, ILF3, IMPDH2, INPPL1, INSR, IPO5,
IPO7, IQGAP1, IRGQ, ITGB4, JAK1, JAK2, JUP, KARS1, KEAP1, KHSRP, KIT, KLB, KPNB1, KRT1, KRT10, KRT13, KRT14, KRT15, KRT16, KRT17, KRT18, KRT19, KRT2, KRT24, KRT3,
KRT31, KRT33B, KRT35, KRT4, KRT5, KRT6A, KRT6B, KRT6C, KRT7, KRT71, KRT73, KRT75, KRT76, KRT77, KRT78, KRT8, KRT80, KRT82, KRT85, KRT9, KTN1, KYAT3, LAMB2, LANCL1, LARP1,
LARP4B, LARS1, LGALS3BP, LIMA1, LIMK1, LIMK2, LIN7A, LMNA, LRRC15, LSM14A, LUC7L2, LYAR, LYN, LYZ, MAP1B, MAP2K1, MAP2K2, MAP3K11, MAP3K2, MAP3K3, MAP3K4, MAP4K2, MAP4K5, MAPK1, MAPK14,
MAPK3, MAPK6, MAPK8, MAPK9, MARK1, MARK2, MARK3, MARK4, MARS1, MASP1, MATR3, MCCC2, MDH2, MDN1, MEA1, MELK, MET, MIF, MLEC, MLLT1, MNAT1, MOV10, MPP2, MRE11, MSH6,
MTOR, MTPN, MTREX, MVP, MYBBP1A, MYH9, MYL6, NAP1L1, NAP1L4, NAT10, NBR1, NCBP1, NCK2, NECAP1, NECAP2, NEDD4, NEK11, NEK9, NFKB1, NIP7, NIPSNAP1, NIPSNAP2, NLK, NOC3L, NOM1,
NONO, NOP2, NPM1, NQO2, NSUN2, NTRK1, NUAK1, NUCLEOLIN, NUDT1, NUDT21, NUMA1, NUMB, NUP210, NUP88, P4HB, PABPC1, PABPC4, PABPN1, PACS1, PAICS, PAIP2, PAK4, PCMT1, PDCD6, PDE4A,
PDHA1, PDHB, PDIA3, PDIA4, PDIA6, PDPK1, PDXK, PEBP1, PFKP, PFN1, PFN2, PHB1, PHB2, PHGDH, PHKG2, PIGK, PIM1, PIP4K2C, PKM, PKMYT1, PKN1, PKN2, PKN3, PKP1, PLEC,
PLK4, PLOD1, PLOD3, PLRG1, POLR1A, POLR1C, POLR2E, PPIA, PPL, PPP1CC, PPP2R1A, PPP3CB, PRDX1, PRDX2, PRDX3, PRDX4, PRDX6, PRKAA1, PRKAA2, PRKAB1, PRKAB2, PRKACA, PRKAG1, PRKAG2, PRKCA,
PRKCB, PRKCD, PRKCI, PRKCQ, PRKCSH, PRKD2, PRKDC, PRMT1, PRPF19, PRPF38B, PRPF4, PRPF6, PRPF8, PRPH, PSMA2, PSMA4, PSMA6, PSMA7, PSMB1, PSMB4, PSMC1, PSMC2, PSMC3, PSMC4, PSMC5,
PSMC6, PSMD1, PSMD11, PSMD12, PSMD13, PSMD2, PSMD3, PSMD4, PSPC1, PTBP1, PTK2, PTK2B, PTPN18, PUF60, PURA, PWP1, PYGL, QARS, RAB11FIP5, RACK1, RAD50, RAE1, RAN, RANBP2, RANBP6,
RANGAP1, RARS1, RBBP4, RBBP7, RBM28, RBM34, RBM39, RBM4B, RBMX, RBMXL2, RCBTB1, RCN2, REPS1, RFC1, RFC2, RFC4, RIPK2, RO60, RPL10, RPL10A, RPL10L, RPL11, RPL12, RPL13, RPL13A,
RPL14, RPL15, RPL17, RPL18, RPL18A, RPL19, RPL21, RPL22, RPL23, RPL23A, RPL24, RPL27, RPL27A, RPL28, RPL3, RPL30, RPL31, RPL34, RPL35A, RPL36, RPL37A, RPL4, RPL5, RPL6, RPL7,
RPL7A, RPL8, RPLP0, RPLP1, RPLP2, RPN1, RPN2, RPS10, RPS11, RPS12, RPS13, RPS14, RPS15A, RPS16, RPS17, RPS18, RPS19, RPS2, RPS20, RPS21, RPS23, RPS24, RPS25, RPS26, RPS27,
RPS28, RPS29, RPS3, RPS3A, RPS4X, RPS5, RPS6, RPS6KA1, RPS6KA2, RPS6KA3, RPS6KA4, RPS6KA6, RPS7, RPS8, RPS9, RPSA, RPTN, RRBP1, RRP1, RSL1D1, RTCB, RTRAF, RUVBL1, RUVBL2, S100A8,
S100A9, SACK1A, SACK1H, SDHA, SEC16A, SEC23A, SEC23B, SEC24C, SERBP1, SERPINB12, SERPINB3, SERPINH1, SF3A1, SF3B1, SF3B2, SF3B3, SF3B4, SFPQ, SGPL1, SHC1, SIK2, SIK3, SLC25A3, SLC25A5, SLK,
SMARCA4, SMARCB1, SMARCC1, SMARCC2, SMC1A, SMC2, SMC4, SNRNP200, SNRNP27, SNRNP40, SNRNP70, SNRPA, SNRPA1, SNRPB, SNRPB2, SNRPC, SNRPD1, SNRPD2, SNRPD3, SNRPE, SNRPF, SNRPG, SPEG, SPR, SPTAN1,
SPTBN1, SQSTM1, SRC, SRP14, SRP9, SRPK1, SRRM2, SRSF1, SRSF10, SRSF11, SRSF2, SRSF3, SRSF4, SRSF5, SRSF7, SSB, SSBP1, SSR4, STAU1, STBD1, STIP1, STK10, STK16, STK3, STK33,
STK4, STRAP, STRBP, SUB1, SURF4, SYK, SYNCRIP, TAF15, TANK, TAOK1, TAOK3, TARDBP, TBC1D2B, TBK1, TBKBP1, TCP1, TEC, TESK2, TFG, TGFBR1, TGM1, TGM3, THOC2, THOC6, TIA1,
TIAL1, TMC1, TMED10, TMED2, TMED9, TMEM160, TMEM94, TMX1, TNFRSF14, TNIK, TNK1, TNK2, TNPO1, TNRC6B, TOP1, TP53BP1, TPR, TRA2A, TRAP1, TRIM21, TRIM28, TRIM45, TSLIG3A, TSR2, TTBK2,
TTN, TUBA1B, TUBA1C, TUBA4A, TUBB, TUBB1, TUBB3, TUBB4B, TUFM, TUT4, TXN, TYK2, U2AF1, U2AF2, UBA5, UBA52, ULK3, UNC80, UPF1, UTRN, VCP, VIM, VSIG8, WBP2, WDR5,
WDR62, WDR77, WEE1, XPO1, XRCC5, XRCC6, XRN2, YAE1, YBEY, YBX1, YBX3, YES1, YWHAE, YWHAG, YWHAQ, YWHAZ, ZNF326, ZNF638
